# hsa-miR-4759

Organism: Homo sapiens
Source: Harmonizome dataset TargetScan Predicted Conserved microRNA Targets
Set type: microRNA
Association: target gene-microRNA associations predicted using conserved miRNA seed sequences
Measurement: association by computational motif search

Genes (90):
DIP2B LHX2 GPR107 PABPC1 UBE2W ZHX2 CHD7 FAM76B FAM120A ZNF664 WDR48 DYNC1I1 RAP1GDS1 KHDRBS1 B4GALT5 GRB2 BDP1 ZNF189 PRKAB2 SYT10 GLI3 PHF14 LARP1 ENPP2 MED14
TRPS1 DLG3 HOXB3 RAD51D HOOK3 SATB1 ATP2B1 TFAP2A SH2D1A SPOCK1 YTHDF3 ZC3H12B RPRD1A SEC14L3 CSRNP3 LRFN3 ENC1 FKBP6 MTRNR2L1 MBD2 SRF SKI GLCE LUC7L3 STK40
XPR1 KBTBD8 ADCY2 KMT2D NFE2L1 FAM222B DNM1L SSH1 QKI KLF3 ZDHHC23 DUSP15 RBBP4 CNBP RPS6KA3 IRS2 RASGRF1 ZMIZ1 TP53INP2 TMTC1 FGF12 TMEM178B GATC ABL2 ZMYND11
ZFAND5 SLC5A3 CAPN6 MCTS1 KPNA4 PHC3 NAA50 MITF SCAI ZBTB41 DNAL1 CDK6 NPAS3 GDNF SEPTIN11

Link: http://www.targetscan.org/cgi-bin/targetscan/vert_70/targetscan.cgi?mirg=hsa-miR-4759
